# renal hypomagnesemia 5 with ocular involvement

Organism: Rattus norvegicus
Source: Rat Genome Database disease ontology annotations
Evidence codes: ISO sequence orthology

A hypomagnesemia characterized by autosomal recessive inheritance of renal magnesium wasting with hypercalcinosis, progressive renal failure and severe ocular involvement that has material basis in homozygous mutation in the CLDN19 gene on chromosome 1p34.2.

Genes annotated directly (2):
- Cldn19 (claudin 19): ISO from CTD; ISO from OMIM; ISO from ClinVar PMID:17033971
- Cldn16 (claudin 16): ISO from ClinVar

Identifier: DOID:0060881
Synonyms: bilateral macular coloboma with hypercalciuria; CLDN19-RELATED CONDITION; familial hypomagnesemia with hypercalciuria, nephrocalcinosis and severe ocular involvement; FHHNC with severe ocular involvement; HOMG5; hypercalciuria-bilateral macular coloboma syndrome
Parent terms: is a primary hypomagnesemia; is a oculocerebrorenal syndrome; is a calcium metabolism disease; is a renal tubular transport disease; is a Hereditary Eye Diseases
